# Carotid Artery Diseases

Organism: Homo sapiens
Source: Harmonizome dataset CTD Gene-Disease Associations
Set type: disease
Association: gene-disease associations by manual literature curation
Measurement: association by literature curation

Genes (11):
- MRAS (muscle RAS oncogene homolog)
- PODXL (podocalyxin like)
- AGT (angiotensinogen)
- CD163 (CD163 molecule)
- CCL2 (C-C motif chemokine ligand 2)
- TP53 (tumor protein p53)
- GSTP1 (glutathione S-transferase pi 1)
- HMOX1 (heme oxygenase 1)
- APOE (apolipoprotein E)
- PLAU (plasminogen activator, urokinase)
- FASLG (Fas ligand)

Link: http://ctdbase.org/detail.go?type=disease&acc=MESH:D002340
